# myoinhibitory peptide neuron

Organism: Drosophila melanogaster
Source: Alliance of Genome Resources curated wild-type expression

Any neuron (FBbt:00005106) that expresses Mip (FBgn0036713).

Genes expressed here (1):
- Mip (Myoinhibiting peptide precursor): (adult stage, in situ reporter) PMID:34758309

Further genes annotated to more specific terms (6):
- CCAP (Crustacean cardioactive peptide)
- Mad (Mothers against dpp)
- Pburs (Partner of Bursicon)
- Burs (Bursicon)
- dac (dachshund)
- RapGAP1 (Rap GTPase activating protein 1)

Identifier: FBbt:00047486
Synonyms: Mip neuron; Myoinhibiting peptide precursor neuron
Parent terms: is a peptidergic neuron
Child terms with annotated genes: adult myoinhibitory peptide neuron (1); larval myoinhibitory peptide neuron (7)
